Disease: methylmalonate semialdehyde dehydrogenase deficiency
Species: Homo sapiens
Database: GenCC gene-disease validity submissions
Identifier: MONDO:0013579

Genes (1):
- ALDH6A1 (aldehyde dehydrogenase 6 family member A1): moderate (autosomal recessive, Ambry Genetics); limited (autosomal recessive, ClinGen) PMID:10947204 PMID:21863277; strong (autosomal recessive, Labcorp Genetics (formerly Invitae)) PMID:10947204 PMID:21863277; supportive (autosomal recessive, Orphanet) PMID:10971205 PMID:21863277; 1 more
